# ZIC4 (Zic family zinc finger 4)

Organism: Homo sapiens
Source: ChEA3 tissue library, innate immunity
Content: genes co-expressed with the factor in samples of this tissue

Co-expressed genes (300):
MAP6, ZIC1, ANK2, POU3F3, ADGRL2, ST8SIA2, PCDHGB6, GRIA1, DCLK2, SEMA6A, DPYSL5, SALL2, ZNF423, MYH10, JAM2, CRMP1, RAB6B, EFNB3, CRB2, MN1, SYT11, MEX3A, CTNND2, PAM, DZIP1,
PAX3, ARHGEF25, MAPK10, KIAA1549, VANGL2, NMNAT2, IGDCC4, MAGI1, TFAP2B, NAP1L3, KIAA1549L, POU3F2, ABI2, FAM171A1, CACNG4, SRGAP3, PTPRD, DPP10, PNMA2, SV2A, TENM2, CACHD1, AUTS2, CASTOR3P, KIF5A,
ADGRB3, PCDHB2, RFX4, FEZ1, RBFOX2, FNBP1L, TCAF1, PFN2, CDH2, ROBO1, DLG5, ZNF536, NOVA2, KIF3C, POU3F4, GPR161, NRCAM, TUBB2B, EFNB2, TENM3, NCAM2, SEPTIN3, FMN2, PLXNA2, DBN1,
JPH4, LMX1B, SDK1, DACH1, IL17RD, PNMA8A, MORN4, FGF11, KCNQ2, DAB1, NPAS3, RND2, NEO1, SNCAIP, EBF2, STOX2, NLGN4X, GPM6B, TJP1, ZNF853, GRIA3, ELMOD1, DPYSL3, RP3-403A15.5, NOVA1,
PIP4K2B, DDAH1, LRRN3, LRRN1, ARHGAP21, NLGN3, SLC35F1, RUNX1T1, CORO2B, MEGF10, MID1, CLIP3, SLAIN1, CBX1, KIF1A, SNAP91, CHL1, SOX9, MYEF2, DCLK1, ADCY1, NCAN, SMARCA1, WNT3, SOBP,
DPYSL4, GPM6A, CPLX2, DCX, SOX1, BOC, SERTAD4, ZNF532, GPRASP1, NDRG4, ST8SIA1, SGCB, ABAT, GPRASP2, KIAA0408, SOX11, GOLGA2P10, MCF2L, TMEM178B, KIF5C, AGAP1, MAP2, ROBO2, PPFIA2, APLP1,
PGAP4, KIF3A, ADGRB2, HTATSF1, NDFIP1, CELSR2, GRIA4, ELAVL2, ARK2C, SYT13, USP22, ADGRL3, RCN2, MAP9, NES, SPTBN1, DAB2IP, PCDHB10, TMEM132C, LRRC4C, ZIC3, LYPD1, CSRNP3, CADM3, GRIK5,
NKAIN1, PCDH10, CPE, BCL9, GLI3, SOX2, RGMB, SORBS1, IRX2, BCHE, KLHDC8A, PDZRN3, LRATD1, FAT3, TAGLN3, KIF26B, BSN, ASXL3, CXADR, B4GALNT4, CASK, PPP2R2B, NUDT11, APC2, FAM171B,
DLG2, RCOR2, SCN3B, PCDHGB7, EN1, CD24, UBE2QL1, SCHIP1, C14orf132, TMEM200C, FZD3, CNTNAP2, ABCA3, WASF3, PTPRF, PEG3, MAGI3, NREP, FHOD3, PIK3R3, SBK1, MLLT11, NYAP1, CDH13, DENND2A,
CACNA2D1, FIBIN, ZNF521, CCDC102B, SIX2, TTC3, PRR36, PAK3, MCC, MPP2, NFIX, CADM4, TRIM9, MPDZ, KIF21A, PPP1R9A, SCN3A, SGCE, L1CAM, RGS8, PCDH7, SYT1, TUSC3, COL4A5, MMP16,
NOL4, DLG3, ZNF711, PGAP1, CRISPLD1, CBY1, PARD3B, NSG2, ADCYAP1R1, MBOAT2, ADCYAP1, GNAO1, ATCAY, RBFOX1, MAP1B, MTURN, TRIM67, RCN1, PJA1, MEGF8, NOS1AP, RP11-382A20.3, TUB, TMEFF2, GNG2,
SCRN1, LRP4, CNTN1, KAZN, LRRC4B, PON2, CCDC184, AQP4, EPB41L4B, CASD1, RAB3C, GPC2, TMTC4, B3GALNT1, AFDN, NINL, NFIA, MYT1L, DISP3, SLC8A3, TMEFF1, GDPD2, PTPN21, MAPT, FRRS1L
